microRNA set: GO0000187 activation of mapk activity
Species: Rattus norvegicus
Database: miEAA, miRWalk GO mature

microRNAs (1):
- rno-miR-292-5p
